Organism: Rattus norvegicus
Source: Gene Ontology annotations
Aspect: biological process
Evidence codes: IDA direct assay; IEA electronic annotation; ISO sequence orthology; ISS sequence or structural similarity

Genes annotated directly (3):
- Pomc (proopiomelanocortin): involved in, IDA PMID:18464280
- Prkaa1 (protein kinase AMP-activated catalytic subunit alpha 1): involved in, IEA; ISO
- Grpr (gastrin releasing peptide receptor): involved in, ISS; IEA; ISO

Genes annotated directly: acts upstream of or within, ISO (23):
- B4galnt1 (beta-1,4-N-acetyl-galactosaminyl transferase 1)
- Iglon5 (IgLON family member 5)
- Gba1 (glucosylceramidase beta 1)
- Borcs7 (BLOC-1 related complex subunit 7)
- Kcnq2 (potassium voltage-gated channel subfamily Q member 2)
- Lonrf2 (LON peptidase N-terminal domain and ring finger 2)
- Mfsd8 (major facilitator superfamily domain containing 8)
- Atp1a3 (ATPase Na+/K+ transporting subunit alpha 3)
- Pmp22 (peripheral myelin protein 22)
- Spg11 (SPG11 vesicle trafficking associated, spatacsin)
- Adarb1 (adenosine deaminase, RNA-specific, B1)
- Vps13a (vacuolar protein sorting 13 homolog A)
- Bcl7a (BAF chromatin remodeling complex subunit BCL7A)
- Fmc1 (formation of mitochondrial complex V assembly factor 1)
- Naglu (N-acetyl-alpha-glucosaminidase)
- Elp6 (elongator acetyltransferase complex subunit 6)
- Ext1 (exostosin glycosyltransferase 1)
- Wdr47 (WD repeat domain 47)
- Gabrb3 (gamma-aminobutyric acid type A receptor subunit beta 3)
- Mfsd2a (MFSD2 lysolipid transporter A, lysophospholipid)
- Atp1b2 (ATPase Na+/K+ transporting subunit beta 2)
- Gmppa (GDP-mannose pyrophosphorylase A)
- Mdga2 (MAM domain containing glycosylphosphatidylinositol anchor 2)

Genes annotated directly: involved in, ISO (6):
Cntnap2, Dctn1, Nr3c1, Slc1a1, Tuba1a, Vps54

Further genes annotated to more specific terms (6):
- Ager (advanced glycosylation end product-specific receptor)
- Dpp4 (dipeptidylpeptidase 4)
- Grp (gastrin releasing peptide)
- Hmgb1 (high mobility group box 1)
- Kcnq3 (potassium voltage-gated channel subfamily Q member 3)
- Ndufs4 (NADH:ubiquinone oxidoreductase subunit S4)

GO term: motor behavior
The specific neuromuscular movement of a single organism in response to external or internal stimuli.
Identifier: GO:0061744
Parent terms: is a behavior
Child terms with annotated genes: psychomotor behavior (9)
